Organism: Homo sapiens
Source: Rat Genome Database disease ontology annotations
Evidence codes: IAGP association of genotype and phenotype; ISS sequence or structural similarity

Genes annotated directly (7):
- MROH6 (maestro heat like repeat family member 6): IAGP from ClinVar PMID:30787422
- EEFSEC (eukaryotic elongation factor, selenocysteine-tRNA specific): IAGP from ClinVar PMID:25741868
- TRAPPC9 (trafficking protein particle complex subunit 9): IAGP from ClinVar
- LHFPL5 (LHFPL tetraspan subfamily member 5): IAGP from ClinVar PMID:27148795
- NSUN2 (NOP2/Sun RNA methyltransferase 2): IAGP from ClinVar PMID:22541559
- CRBN (cereblon): ISS from MouseDO
- CC2D1A (coiled-coil and C2 domain containing 1A): IAGP from ClinVar PMID:25066123

Further genes annotated to more specific terms (118):
GPT2, EPG5, TAF2, SLC1A4, ELAC2, KCNMA1, TAF13, PUS7, VARS1, GRIK2, PGAP1, EIF3F, ST3GAL3, SLC6A17, MAN1B1, METTL23, UFC1, SCAMP5, PIGG, PIGY, WDR11, PUS3, PIGW, PGBD5, CDK10,
NSUN6, TUSC3, RUSC2, ALKBH8, PIDD1, CACNA2D2, FERRY3, MBOAT7, TPR, ATP9A, TRAPPC6B, KDM5B, FMN2, MED23, PGAP3, TMX2, ANAPC2, HEATR5B, CHD1, GRIA1, ELP2, TRMT1, NDST1, FBXO31, CAMK2A,
GON4L, JKAMP, LSM1, PIGL, TTI2, HNMT, CRADD, INTS11, FLVCR1, FAM177A1, WASHC4, NAV3, IMPA1, PAN2, PIGO, TNIK, PIGC, ASCC3, LMAN2L, CASP2, WARS2, RPS6KC1, TBCD, SARS1, EIPR1,
EEF1D, RSRC1, APC2, TIAM1, METTL5, PRSS12, KPTN, ELFN1, RBSN, UNC13A, SNX27, NAA20, GRIN1, SGSM3, TRAPPC12, GTF3C3, ADAT3, PGAP2, RBL2, KICS2, GEMIN4, PIGV, SPOUT1, GTPBP3, RAB5C,
HERC2, EDC3, CEP104, KIZ, GEMIN5, ZC3H14, TECR, PPP2R5C, TBXT, ZBTB11, SHANK3, PSMC1, ANK3, LINS1, ZNF808, LINGO1, TNK1, TBCK

Disease: autosomal recessive intellectual developmental disorder
A intellectual disability characterized by an autosomal recessive inheritance pattern.
Identifier: DOID:0060308
Synonyms: autosomal recessive mental retardation; autosomal recessive non-syndromic intellectual disability; autosomal recessive non-syndromic mental retardation
Parent terms: is a autosomal recessive disease; is a intellectual disability
Child terms with annotated genes: neurodevelopmental disorder with microcephaly, absent speech, and hypotonia (1); neurodevelopmental disorder with seizures and impaired intellectual and language development (1); neurodevelopmental disorder with parkinsonism or other movement abnormalities (1); Damseh-Danson neurodevelopmental disorder (1); neurodevelopmental disorder with microcephaly, epilepsy, and brain atrophy (3); infantile hypotonia with psychomotor retardation and characteristic facies-3 (1); autosomal recessive intellectual developmental disorder 82 (1); autosomal recessive intellectual developmental disorder 83 (1); Brunet-Wagner neurodevelopmental syndrome (1); Kariminejad neurodevelopmental syndrome (1); neurodevelopmental disorder with hypotonia, epilepsy, and absent speech (1); autosomal recessive intellectual developmental disorder 78 (1); autosomal recessive intellectual developmental disorder 79 (1); autosomal recessive intellectual developmental disorder 80 with variant lissencephaly (1); autosomal recessive intellectual developmental disorder 81 (1); autosomal recessive intellectual developmental disorder 84 (1); neurodevelopmental disorder with spasticity and poor growth (1); early onset progressive encephalopathy with brain atrophy and thin corpus callosum (1); hyperphosphatasia with impaired intellectual development syndrome (7); neurodevelopmental disorder with cerebellar atrophy and motor dysfunction (1); neurodevelopmental disorder with language delay and seizures (1); spastic tetraplegia, thin corpus callosum, and progressive microcephaly (1); neurodevelopmental disorder with spastic paraplegia and microcephaly (1); neurodevelopmental disorder with seizures, hypotonia, and variable spasticity (1); neurodevelopmental disorder with spasticity, thin corpus callosum, and decreased brain white matter (1); developmental delay with variable cardiac and renal congenital anomalies and dysmorphic facies (1); Al Kaissi syndrome (1); autosomal recessive neurodevelopmental disorder with or without hyperkinetic movements and seizures (1); cerebellar atrophy, developmental delay, and seizures (1); cerebellar atrophy with seizures and variable developmental delay (2); early-onset progressive encephalopathy with brain atrophy and spasticity (1); mitochondrial neurodevelopmental disorder with abnormal movements and lactic acidosis, with or without seizures (3); neurodevelopmental disorder with microcephaly, ataxia, and seizures (1); neurodevelopmental disorder with microcephaly, seizures, and cortical atrophy (1); Dursun-Ozgul neurodevelopmental syndrome (1); FICUS syndrome (1); Li-Takada-Miyake syndrome (1); neurodevelopmental disorder with dysmorphic facies, brain anomalies, and seizures (1); neurodevelopmental disorder with poor growth, seizures, and brain abnormalities (1); neurodevelopmental disorder with poor or absent speech, dysmorphic facies, and behavioral abnormalities (1); neurodevelopmental disorder with progressive spasticity and brain abnormalities (1); neurodevelopmental disorder with thin corpus callosum, hypotonia, and absent language (1); neurodevelopmental disorder with white matter abnormalities and gait disturbance (1); neurodevelopmental disorder with microcephaly, cortical malformations, and spasticity (1); autosomal recessive intellectual developmental disorder 61 (1); autosomal recessive intellectual developmental disorder 72 (1); Rafiq syndrome (1); autosomal recessive intellectual developmental disorder 13 (1); neurodevelopmental disorder with brain abnormalities, poor growth, and dysmorphic facies (1); autosomal recessive intellectual developmental disorder 1 (1); autosomal recessive intellectual developmental disorder 2 (1); autosomal recessive intellectual developmental disorder 3 (1); autosomal recessive intellectual developmental disorder 12 (1); autosomal recessive intellectual developmental disorder 5 (1); autosomal recessive intellectual developmental disorder 6 (1); autosomal recessive intellectual developmental disorder 7 (1); autosomal recessive intellectual developmental disorder 14 (1); autosomal recessive intellectual developmental disorder 18 (1); autosomal recessive intellectual developmental disorder 27 (1); autosomal recessive intellectual developmental disorder 34 (1)
